High Grade Intraepithelial Neoplasia
Homo sapiens, DisGeNET, all sources

UMLS: C1334015
Class: Neoplastic Process

Score below 0.1, mostly text-mined (38):
ERBB2, KRAS, MYC, ADH1B, ALDH2, BRAF, CD68, CDKN2A, CSTA, CTNNB1, CTSZ, DPEP1, EPHA1, EZH2, FHIT, GRB7, GSTM1, GSTT1, HRAS, IVL, PDCD1, RBBP8, SLC2A1, SLC2A5, TERC,
TERT, TP53, TP53BP2, NCOA3, TRIM28, ABRAXAS2, SLC39A6, CD274, G0S2, VTCN1, ANIB1, LINC01191, H3P10
